Organism: Homo sapiens
Source: Probes & Drugs

Targets (11):
- KDR (kinase insert domain receptor): covalent; biochemical pActivity 6.72
- RET (ret proto-oncogene): covalent
- LCK (LCK proto-oncogene, Src family tyrosine kinase): covalent
- ALK (ALK receptor tyrosine kinase): covalent
- TYK2 (tyrosine kinase 2): covalent
- MAPK1 (mitogen-activated protein kinase 1): covalent
- MKNK2 (MAPK interacting serine/threonine kinase 2): covalent
- KIT (KIT proto-oncogene, receptor tyrosine kinase): covalent; biochemical pActivity 5.12
- PDGFRA (platelet derived growth factor receptor alpha): biochemical pActivity 6.75
- MAP2K2 (mitogen-activated protein kinase kinase 2): covalent
- EPHB4 (EPH receptor B4): covalent

Compound: PD139157
